Organism: Homo sapiens
Source: miEAA, miRTarBase mature

microRNAs (2):
hsa-miR-93-5p, hsa-miR-361-5p

microRNA set: EAPP
